Organism: Mus musculus
Source: Gene Ontology annotations
Aspect: cellular component
Evidence codes: IBA biological aspect of ancestor; IDA direct assay; IEA electronic annotation; IMP mutant phenotype; IPI physical interaction; ISO sequence orthology; NAS non-traceable author statement

Genes annotated directly (9):
- Hba-a1: part of, IPI PMID:33830076; IEA; IBA; ISO
- Hbb-b2: part of, IMP (part of erythrocyte) PMID:8524813; IEA; IBA; ISO
- Hbq1a: part of, IEA
- Hbb-b1: part of, IDA PMID:12127975; IPI PMID:33830076; IMP (part of erythrocyte) PMID:8524813; IEA; 2 more
- Hbb-bh2: part of, IEA; ISO
- Hbb-bh1: part of, NAS PMID:7008862; IEA; IBA; ISO
- Hbq1b: part of, IEA
- Hbb-y: part of, NAS PMID:7008862; IEA; IBA; ISO
- Hba-x: part of, NAS PMID:7008862; IEA; IBA; ISO

GO term: hemoglobin complex
An iron-containing, oxygen carrying complex. In vertebrates it is made up of two pairs of associated globin polypeptide chains, each chain carrying a noncovalently bound heme prosthetic group.
Identifier: GO:0005833
Synonyms: haemoglobin complex
Parent terms: is a protein-containing complex; part of cytosol
